Organism: Homo sapiens
Source: DGIdb

Targets (67):
- ABCB1 (ATP binding cassette subfamily B member 1): NCI
- ALK (ALK receptor tyrosine kinase): JAX-CKB
- ARF1 (ARF GTPase 1): PharmGKB
- AXL (AXL receptor tyrosine kinase): DTC
- BLK (BLK proto-oncogene, Src family tyrosine kinase): DTC
- BRAF (B-Raf proto-oncogene, serine/threonine kinase): CIViC, JAX-CKB
- BRSK1 (BR serine/threonine kinase 1): DTC
- CAMK2D (calcium/calmodulin dependent protein kinase II delta): DTC
- CAMK2G (calcium/calmodulin dependent protein kinase II gamma): DTC
- CEACAM5 (CEA cell adhesion molecule 5): NCI
- CHEK2 (checkpoint kinase 2): DTC
- CRKL (CRK like proto-oncogene, adaptor protein): CIViC
- CSNK1D (casein kinase 1 delta): DTC
- CYP2C9 (cytochrome P450 family 2 subfamily C member 9): PharmGKB
- CYP2D6 (cytochrome P450 family 2 subfamily D member 6 (gene/pseudogene)): FDA
- CYP3A5 (cytochrome P450 family 3 subfamily A member 5): NCI
- DVL2 (dishevelled segment polarity protein 2): PharmGKB
- EGFR (epidermal growth factor receptor): inhibitor; CGI, CIViC, COSMIC, CancerCommons, ChEMBL, ClearityFoundationBiomarkers, DTC, DoCM, FDA, GuideToPharmacology, MyCancerGenome, MyCancerGenomeClinicalTrial, OncoKB, TALC, TEND, TTD, TdgClinicalTrial
- EMP1 (epithelial membrane protein 1): NCI
- ERBB2 (erb-b2 receptor tyrosine kinase 2): inhibitor; DTC, MyCancerGenomeClinicalTrial, NCI, PharmGKB
- ERBB3 (erb-b2 receptor tyrosine kinase 3): inhibitor; CIViC, MyCancerGenomeClinicalTrial, PharmGKB
- ERBB4 (erb-b2 receptor tyrosine kinase 4): inhibitor; DTC, MyCancerGenomeClinicalTrial, PharmGKB
- FGFR3 (fibroblast growth factor receptor 3): JAX-CKB
- FLT4 (fms related receptor tyrosine kinase 4): DTC
- FRK (fyn related Src family tyrosine kinase): DTC
- GMNN (geminin DNA replication inhibitor): DTC
- HCK (HCK proto-oncogene, Src family tyrosine kinase): DTC
- HIPK4 (homeodomain interacting protein kinase 4): DTC
- IGF1R (insulin like growth factor 1 receptor): CIViC
- IGF2 (insulin like growth factor 2): NCI
- IRAK1 (interleukin 1 receptor associated kinase 1): DTC
- IRAK4 (interleukin 1 receptor associated kinase 4): DTC
- KEAP1 (kelch like ECH associated protein 1): JAX-CKB
- KRAS (KRas proto-oncogene, GTPase): CIViC, ClearityFoundationBiomarkers
- LCK (LCK proto-oncogene, Src family tyrosine kinase): DTC
- LIMK1 (LIM domain kinase 1): DTC
- LYN (LYN proto-oncogene, Src family tyrosine kinase): DTC
- MAP3K1 (mitogen-activated protein kinase kinase kinase 1): PharmGKB
- MAP4K4 (mitogen-activated protein kinase kinase kinase kinase 4): DTC
- MAP4K5 (mitogen-activated protein kinase kinase kinase kinase 5): DTC
- MAPK10 (mitogen-activated protein kinase 10): DTC
- MAPK14 (mitogen-activated protein kinase 14): DTC
- MAPK8 (mitogen-activated protein kinase 8): NCI
- MAPK9 (mitogen-activated protein kinase 9): DTC
- MAPT (microtubule associated protein tau): DTC
- MET (MET proto-oncogene, receptor tyrosine kinase): CIViC, DTC, OncoKB
- MINK1 (misshapen like kinase 1): DTC
- MKNK2 (MAPK interacting serine/threonine kinase 2): DTC
- NUP62 (nucleoporin 62): PharmGKB
- PBK (PDZ binding kinase): CIViC
- PHKG2 (phosphorylase kinase catalytic subunit gamma 2): DTC
- PIK3CA (phosphatidylinositol-4,5-bisphosphate 3-kinase catalytic subunit alpha): CIViC
- PIM1 (Pim-1 proto-oncogene, serine/threonine kinase): DTC
- PIM3 (Pim-3 proto-oncogene, serine/threonine kinase): DTC
- PLAU (plasminogen activator, urokinase): NCI
- PRKD2 (protein kinase D2): DTC
- PRKD3 (protein kinase D3): DTC
- PTEN (phosphatase and tensin homolog): CIViC, ClearityFoundationBiomarkers
- RELA (RELA proto-oncogene, NF-kB subunit): PharmGKB
- ROS1 (ROS proto-oncogene 1, receptor tyrosine kinase): JAX-CKB
- SIK2 (salt inducible kinase 2): DTC
- SIRT2 (sirtuin 2): PharmGKB
- SLK (STE20 like kinase): DTC
- SMO (smoothened, frizzled class receptor): CIViC
- TNK2 (tyrosine kinase non receptor 2): TTD
- UHRF1 (ubiquitin like with PHD and ring finger domains 1): PharmGKB
- YES1 (YES proto-oncogene 1, Src family tyrosine kinase): DTC

Compound: GEFITINIB
